Organism: Drosophila melanogaster
Source: Gene Ontology annotations
Aspect: molecular function
Evidence codes: IDA direct assay

Genes annotated directly (1):
- CG7497 (uncharacterized protein): enables, IDA (has input prostaglandin D2) PMID:40344083

GO term: prostaglandin D receptor activity
Combining with prostaglandin D (PGD(2)) to initiate a change in cell activity.
Identifier: GO:0004956
Synonyms: PGD(2) receptor activity
Parent terms: is a prostaglandin receptor activity
